Organism: Homo sapiens
Source: ChEA3 tissue library, endocrine glands
Content: genes co-expressed with the factor in samples of this tissue

Co-expressed genes (300):
H2BW2, PIR, ZIC5, METAP1, ERCC2, SRP72, TM4SF18, FBXO16, IMPDH1P11, SNX6, PITPNB, TTC1, GOLGA8F, PURG, SPATA31E1, CFAP77, RP11-1378G18.1, PRDM9, PSMB2, AC069282.6, SP9, FDXACB1, AC011406.2, PSME2P2, RP11-293B20.2,
RPS4XP19, CSTL1, CICP11, DCAF13P2, RNF151, RP11-347C12.12, CCDC137, RPUSD4, TMEM256P1, CHRAC1, RP11-90H3.1, TERF1P5, HNRNPH1P2, MAMSTR, RP11-613M10.9, CICP22, PUDPP2, NBPF7P, OR11K2P, SLC6A19, SMPD4P2, KRT8P40, KRT18P39, OR2J4P, FO538757.2,
PRR30, CICP8, ZFRP1, CIMAP1D, CALHM3, OR4A16, RP11-1060J15.5, GOLGA8EP, YPEL5P2, OR2M7, SSU72P6, DOT1L, TTC39DP, TECRP2, SPACA1, RP11-126O22.11, SSU72L5, RFPL4AP1, OR7E105P, CICP23, TPT1P11, DNM1P49, RP11-163O19.11, GAGE12C, GAGE12D,
RP11-219G17.6, NPAP1P6, MTND1P20, POM121L12, IL13, RP11-716A19.3, UCMA, ADORA2BP1, CEACAM18, SSU72L4, TTTY25P, SRY, THUMPD1P1, SFR1, TRIM43, AC092159.1, PDLIM1P3, RP11-564C4.4, OR2M5, AC006509.4, RP11-345P4.11, HMX2, PGAM4P2, RP11-536P16.4, PRELID3BP10,
SLC22A14, KIR3DP1, TCF21, RPL23AP4, UNC93B2, AIFM1P1, CTD-3148I10.9, CYP2A7P1, AP000350.8, FECHP1, RP11-344L13.1, BCRP6, AKR1B1P6, KRT17P1, ODF4, KRT74, KRTAP10-7, RP11-414H17.2, RP11-536P16.8, RP11-89B16.2, RP11-56P9.10, RP11-241F15.5, AK4P5, POTED, TAS1R1,
ADAMTS3, CYP2C59P, GPX1P1, RBPJP6, NLRP3, SRRM1, AC010522.1, TUBB8P3, PRAMEF6, CTC-360J11.4, KARS1P1, DDX10, TBC1D21, RABIF, AC009237.10, AC007322.3, AC010141.1, CT45A1, RP1-290I10.2, CTD-2290C23.1, RP11-815N9.2, HMGN2P30, RP11-356C4.6, RP11-433P17.1, NCOA5,
VSTM2B, RNF222, KRTAP6-3, RP11-371E8.2, ABC14-864958H18.2, KRTAP10-3, CTC-523E23.10, GSDMC, RP11-4M23.4, MTATP6P30, TRBV7-9, NRDC, WASF1, CTD-3236F5.1, BCRP7, SLC32A1, IGLV3-13, PARVB, RP11-216N14.5, CTB-96E2.2, FAM90A17, CIT, KIR2DS4, RPS24P16, SMC6,
NUCLEOLIN, RPL37P2, PIEZO1P2, TSBP1, USP17L22, NDUFV2P1, PYDC1, TCOF1, S100A7A, RP11-883G10.1, NYX, USP17L16P, TARS1, CDCA7, MYBBP1A, MAGEB6B, AURKA, FOSL1, MGAT5B, WNT7B, NRIP3, FSAF1, MIER2, ZIC2, MARK2P15,
OR1X5P, MRPS31P1, RPL4P4, RAD21L1, CHIAP2, HTR4, XRCC6P4, ZNF703, ANP32B, GIPR, OR51E2, RPL7P25, CUBNP1, MYH16, NAP1L6P, SLC22A8, RAPSN, KRT81, NOS2, KRT18P50, SLC17A3, NUDT19P5, SPACA3, NKX2-5, CICP26,
GOT2P2, CTRL, TEDC1, C8orf82, CHEK1, BGLAP, B4GALNT1, NAP1L1, RP11-640N20.8, GBX2, APOBEC3F, RP11-381E24.1, TM4SF19-DYNLT2B, PNLIPP1, COA6, RP11-104C4.6, GRPEL2P3, BCO1, RP11-467J12.2, DTNBP1, USP14, RP13-1056D16.2, CES1P2, WNT10B, GOLGA8DP,
SLC28A1, RP11-382J24.2, PSMC1P13, CTB-60B18.15, WWTR1, OLA1, CTD-3187F8.12, WFDC12, LY6K, KB-1396H2.2, UROC1, ELFN2, CAPN14, RPL5P8, ATP5F1AP2, GHITM, RP11-440J4.2, GLUD2, CHRDL2, AC013444.1, RP11-302F12.2, TUFM, GALNT14, BX072566.1, SKA3,
EEF1E1-BLOC1S5, FBXW9, CH507-152C13.4, RP11-528A4.3, CPNE3, ANKRD26P3, TAS2R2, CCT3, FAM90A5, LIMD2, LCTL, RP11-708L7.9, PCOLCE2, CHRNA2, PKN3, REXO1L6P, RP11-333A23.2, AK6, PDCD5, SNX18P7, MMP17, HNF1B, WFIKKN1, NOLC1, AC011380.8

Transcription factor: SOX7 (SRY-box transcription factor 7)
